enriched for TF motif TTCNRGNNNNTTC (M172)
Homo sapiens, Blood transcription modules (Li and others, 2014)

Genes (10):
AG2, CXCL3, EDN1, EGR3, FOSB, GJB2, NR4A3, NRIP3, PHLDA2, PLAU
